D3 vitamins binding
Gallus gallus, Gene Ontology annotations

Binding to D3 vitamins.

Identifier: GO:1902271
Parent terms: is a vitamin D binding
Child terms with annotated genes: calcitriol binding (1); calcidiol binding (1)
Aspect: molecular function
Evidence codes: IEA electronic annotation

Genes annotated directly (1):
- CYP2R1 (cytochrome P450 family 2 subfamily R member 1): enables, IEA

Further genes annotated to more specific terms (2):
- GC (GC vitamin D binding protein)
- VDR (vitamin D (1,25- dihydroxyvitamin D3) receptor)
